Unc_9 iModulon
Mycobacterium tuberculosis H37Rv, iModulonDB, dataset modulome

Function: Uncharacterized iModulon 9
Category: Uncharacterized
Overlap with the known regulon: precision 0%, recall 0%
Method: independent component analysis of an RNA expression compendium
Expression variance explained: 0.12%

Member genes:
- Rv0150c: hypothetical protein
- thiS (Rv0416): sulfur carrier protein ThiS [Coenzyme transport and metabolism]
- Rv0514: transmembrane protein
- Rv0566c: hypothetical protein [Function unknown]
- Rv0944: formamidopyrimidine-DNA glycosylase [Replication, recombination and repair]
- Rv1042c: IS2-like transposase [Replication, recombination and repair]
- frdC (Rv1554): fumarate reductase membrane anchor subunit [Energy production and conversion]
- idi (Rv1745c): isopentenyl-diphosphate delta-isomerase [Lipid transport and metabolism]
- Rv1913: hypothetical protein [Function unknown]
- lppG (Rv1946c): lipoprotein
- vapC14 (Rv1953): ribonuclease VapC14 [Function unknown]
- Rv2219A: membrane protein [Function unknown]
- cobC (Rv2231c): aminotransferase [Amino acid transport and metabolism]
- Rv2308a: hypothetical protein
- Rv2331: hypothetical protein [Energy production and conversion]
- Rv2816c: CRISPR-associated endoribonuclease Cas2 [Replication, recombination and repair]
- vapC23 (Rv2863): ribonuclease VapC23 [Carbohydrate transport and metabolism]
- acyP (Rv2922A): acylphosphatase [Energy production and conversion]
- Rv3143: response regulator [Signal transduction mechanisms]
- Rv3192: hypothetical protein [Energy production and conversion]
- Rv3355c: integral membrane protein [Function unknown]
- Rv3566A: hypothetical protein
- Rv3819: hypothetical protein
- Rv3836: hypothetical protein [Function unknown]
